Myotis auriculus: curated Gene Ontology annotations
Source: UniProt-GOA
Evidence codes: ISS sequence or structural similarity

mitochondrial inner membrane (cellular component, GO:0005743)
- MT-CYB (Cytochrome b): located in, ISS
